Organism: Homo sapiens
Source: Enrichr library Rummagene transcription factors
Set type: gene sets mined from supplementary tables of open-access papers
Resource: https://rummagene.com/

Genes (37):
- ABHD5 (abhydrolase domain containing 5, lysophosphatidic acid acyltransferase)
- MYZAP (myocardial zonula adherens protein)
- MAN2A2 (mannosidase alpha class 2A member 2)
- VPS13D (vacuolar protein sorting 13 homolog D)
- HOXD1 (homeobox D1)
- HOXC11 (homeobox C11)
- H1-10 (H1.10 linker histone)
- STK35 (serine/threonine kinase 35)
- TFAP2A (transcription factor AP-2 alpha)
- MSX2 (msh homeobox 2)
- OLFM1 (olfactomedin 1)
- TSC22D3 (TSC22 domain family member 3)
- VANGL2 (VANGL planar cell polarity protein 2)
- PIAS4 (protein inhibitor of activated STAT 4)
- SACK1G (scaffolding CK1 anchoring protein G)
- POLR2M (RNA polymerase II subunit M)
- PAN3 (poly(A) specific ribonuclease subunit PAN3)
- CEP131 (centrosomal protein 131)
- CSK (C-terminal Src kinase)
- ANGEL1 (angel homolog 1)
- DAPK1 (death associated protein kinase 1)
- GCOM1 (GCOM1, MYZAP-POLR2M combined locus)
- DST (dystonin)
- HOXB8 (homeobox B8)
- TOB2 (transducer of ERBB2, 2)
- PAPOLG (poly(A) polymerase gamma)
- PLEKHA1 (pleckstrin homology domain containing A1)
- VGLL4 (vestigial like family member 4)
- GSE1 (Gse1 coiled-coil protein)
- LAPTM4B (lysosomal protein transmembrane 4 beta)
- GPR137B (G protein-coupled receptor 137B)
- ZMYM1 (zinc finger MYM-type containing 1)
- WDR86 (WD repeat domain 86)
- PTPRJ (protein tyrosine phosphatase receptor type J)
- NIPBL (NIPBL cohesin loading factor)
- ACBD5 (acyl-CoA binding domain containing 5)
- HOXA5 (homeobox A5)

Set: PMC8390679-41467 2021 25186 MOESM5 ESM.xlsx-HOXD4-Members Of The HOXD4 Regulon As Identified By SCENIC HOXD4
Study: PMC8390679
